bronchopulmonary dysplasia
Danio rerio, Alliance of Genome Resources disease annotations

A lung disease that is characterized by underdeveloped lungs in newborns that can be easily irritated or inflamed after birth resulting in damage to the alveoli of the lungs and bronchi. Most newborns who develop BPD are born more than 10 weeks before their due dates, weigh less than 2 pounds at birth, and have breathing problems.

Identifier: DOID:11650
Synonyms: bronchopulmonary dysplasia of newborn; bronchopulmonary dysplasias; Chronic lung disease of prematurity; Neonatal chronic lung disease; neonatal chronic respiratory disease; perinatal bronchopulmonary dysplasia
Parent terms: is a Ventilator-Induced Lung Injury; is a Premature Infant Diseases
Evidence codes: IEA electronic annotation

Associated genes (40):
- baxa (BCL2 associated X, apoptosis regulator a): marker via orthology, IEA based on Bax (Rno)
- bida (BH3 interacting domain death agonist): marker via orthology, IEA based on Bid (Rno)
- casp3a (caspase 3, apoptosis-related cysteine peptidase a): marker via orthology, IEA based on Casp3 (Rno)
- casp3b (caspase 3, apoptosis-related cysteine peptidase b): marker via orthology, IEA based on Casp3 (Rno)
- casp8 (caspase 8, apoptosis-related cysteine peptidase): marker via orthology, IEA based on Casp8 (Rno)
- cat (catalase): implicated via orthology, IEA based on Cat (Rno)
- cd209 (CD209 molecule): marker via orthology, IEA based on CD209 (Hsa)
- dag1 (dystroglycan 1): implicated via orthology, IEA based on DAG1 (Hsa)
- edn1 (endothelin 1): marker via orthology, IEA based on Edn1 (Rno)
- epas1a (endothelial PAS domain protein 1a): marker via orthology, IEA based on Epas1 (Rno)
- epas1b (endothelial PAS domain protein 1b): marker via orthology, IEA based on Epas1 (Rno)
- flt1 (fms related receptor tyrosine kinase 1): implicated via orthology, IEA based on FLT1 (Hsa)
- gstm.1 (glutathione S-transferase mu, tandem duplicate 1): implicated via orthology, IEA based on GSTM1 (Hsa)
- gstm.2 (glutathione S-transferase mu tandem duplicate 2): implicated via orthology, IEA based on GSTM1 (Hsa)
- gstp1.1 (glutathione S-transferase pi 1.1): implicated via orthology, IEA based on GSTP1 (Hsa)
- gstp1.2 (glutathione S-transferase pi 1.2): implicated via orthology, IEA based on GSTP1 (Hsa)
- gstt1a (glutathione S-transferase theta 1a): implicated via orthology, IEA based on GSTT1 (Hsa)
- gstt1b (glutathione S-transferase theta 1b): implicated via orthology, IEA based on GSTT1 (Hsa)
- hbl1 (hexose-binding lectin 1): implicated via orthology, IEA based on MBL2 (Hsa)
- hbl2 (hexose-binding lectin 2): implicated via orthology, IEA based on MBL2 (Hsa)
- hbl4 (hexose-binding lectin 4): implicated via orthology, IEA based on MBL2 (Hsa)
- hif1aa (hypoxia inducible factor 1 subunit alpha a): marker via orthology, IEA based on Hif1a (Rno)
- hif1ab (hypoxia inducible factor 1 subunit alpha b): marker via orthology, IEA based on Hif1a (Rno)
- il1b (interleukin 1, beta): marker via orthology, IEA based on IL1B (Hsa)
- il1fma (interleukin-1 family member A): marker via orthology, IEA based on IL1RN (Hsa) | implicated via orthology, IEA based on IL1RN (Hsa)
- mbl2 (mannose binding lectin 2): implicated via orthology, IEA based on SFTPD (Hsa); IEA based on MBL2 (Hsa)
- mif (macrophage migration inhibitory factor): marker via orthology, IEA based on MIF (Hsa)
- nfkbiaa (nuclear factor of kappa light polypeptide gene enhancer in B-cells inhibitor, alpha a): implicated via orthology, IEA based on NFKBIA (Hsa)
- nfkbiab (nuclear factor of kappa light polypeptide gene enhancer in B-cells inhibitor, alpha b): implicated via orthology, IEA based on NFKBIA (Hsa)
- serpine1 (serpin peptidase inhibitor, clade E (nexin, plasminogen activator inhibitor type 1), member 1): marker via orthology, IEA based on SERPINE1 (Hsa)
- sftpba (surfactant protein Ba): implicated via orthology, IEA based on SFTPB (Hsa)
- sftpbb (surfactant protein Bb): implicated via orthology, IEA based on SFTPB (Hsa)
- si:ch211-226m16.2 (si:ch211-226m16.2): marker via orthology, IEA based on CHI3L1 (Hsa)
- tnfa (tumor necrosis factor a (TNF superfamily, member 2)): implicated via orthology, IEA based on TNF (Hsa)
- tnfb (tumor necrosis factor b (TNF superfamily, member 2)): implicated via orthology, IEA based on TNF (Hsa)
- tp53 (tumor protein p53): marker via orthology, IEA based on Tp53 (Rno)
- vdra (vitamin D receptor a): implicated via orthology, IEA based on VDR (Hsa)
- vdrb (vitamin D receptor b): implicated via orthology, IEA based on VDR (Hsa)
- zgc:153993 (zgc:153993): marker via orthology, IEA based on Bax (Rno)
- zgc:174904 (zgc:174904): marker via orthology, IEA based on CD209 (Hsa)
